Organism: Homo sapiens
Source: CellMarker 2.0
Tissue: Lung
Condition: Lung adenocarcinoma

Marker genes (2):
- BIRC3 (baculoviral IAP repeat containing 3): experiment (PMID 34764257)
- CCL22 (C-C motif chemokine ligand 22): experiment (PMID 34764257)

Cell type: Activated dendritic cell, Lung, Lung adenocarcinoma
Papers: Deciphering cell lineage specification of human lung adenocarcinoma with single-cell RNA sequencing. Nature communications 2021 (PMID 34764257)
